suppression
Homo sapiens, Harmonizome dataset GeneRIF Biological Term Annotations

Set type: biological term
Association: gene-biological term associations from literature-supported statements describing functions of genes
Measurement: association by literature curation

Genes (1274):
ABCA1, ABCB1, ABCC1, ABCC2, ABCC4, ABCG2, ABL1, ACKR2, ACSL1, ACTN1, ADAM12, ADAM17, ADAM9, ADAMTS1, ADAMTS9, ADAR, ADIPOQ, ADIPOR1, ADIPOR2, ADM, ADORA2A, ADRB2, AGK, AGO2, AGPAT2,
AGT, AIM2, AJAP1, AKAP12, AKAP9, AKT1, ALDH3A1, ALOX15, ALOX5, ANAPC1, ANGPT2, ANGPTL4, ANXA1, ANXA7, APAF1, APC, APOA1, APOBEC1, APOBEC3C, APOBEC3D, APOBEC3F, APOBEC3G, APOL1, APOM, APPL1,
AQP2, AQP3, AQP5, AR, ARHGDIA, ARHGDIB, ARHGEF7, ARID3A, ARL2, ASCL1, ASPM, ATF2, ATF3, ATF4, ATF6, ATG7, ATM, ATR, AURKA, AURKB, AXIN1, AXL, B3GNT1, BACE1, BACE2,
BACH1, BAD, BAG1, BAG3, BAIAP2, BAK1, BAMBI, BANF1, BARD1, BAX, BBC3, BCL2, BCL2L1, BCL2L11, BCL2L2, BCL3, BCL6, BCR, BECN1, BID, BIK, BIN1, BIRC5, BLM, BMI1,
BMP2, BMP4, BMP7, BMPR2, BNIP3, BNIPL, BRAF, BRCA1, BRCA2, BRD4, BRMS1, BSG, BTRC, BUB1, C1GALT1, C1QBP, CA2, CADM1, CALR, CAMP, CAMTA1, CAND1, CAPN3, CAPRIN1, CASP10,
CASP2, CASP3, CASP6, CASP8, CASR, CAST, CAV1, CBL, CBX5, CCAR2, CCDC154, CCK, CCL2, CCL21, CCL22, CCL3, CCL4, CCL5, CCN2, CCND1, CCNDBP1, CCNE1, CD163, CD19, CD2,
CD200, CD200R1, CD247, CD274, CD28, CD4, CD40, CD40LG, CD44, CD47, CD7, CD80, CD82, CD8A, CD93, CDC42BPA, CDCA8, CDH1, CDH11, CDH13, CDH16, CDH17, CDH2, CDH3, CDHR2,
CDK2, CDK2AP1, CDK4, CDK5RAP3, CDKAL1, CDKN1A, CDKN1B, CDKN2A, CDKN2B, CEBPB, CELF2, CFLAR, CFTR, CHEK1, CHEK2, CHFR, CHGA, CHL1, CHORDC1, CHRM4, CHRNA1, CHST1, CHUK, CITED2, CKB,
CKS1B, CLCN3, CLDN1, CLIC1, CLOCK, CLU, CNBP, CNGA1, COL10A1, COL1A1, COL1A2, COMT, COPS5, COPS6, CPT1A, CRAT, CREB1, CREBBP, CREM, CRKL, CRYAA, CRYAB, CSF1R, CSF2, CSF3,
CSF3R, CSK, CSTA, CTBP2, CTLA4, CTNNB1, CTNNBIP1, CTSB, CTSD, CTSG, CTSL, CTSS, CTTN, CUEDC2, CX3CL1, CXCL1, CXCL11, CXCL13, CXCL2, CXCL8, CXCR3, CXCR4, CXCR6, CYLD, CYP17A1,
CYP19A1, CYP27B1, CYP2C19, CYP2E1, CYP3A4, DAB2, DAG1, DAPK1, DAXX, DCAF1, DCN, DDAH2, DDIT3, DDIT4, DDX6, DEFB4A, DELEC1, DFFA, DHX58, DIABLO, DIAPH1, DICER1, DIO2, DIRAS3, DISC1,
DKK1, DLC1, DLG2, DLL1, DNAJA3, DNAJB4, DNAJB6, DNAJB8, DNMT1, DNMT3A, DNMT3B, DNMT3L, DSG1, DSPP, DTL, DUSP1, DUSP6, DUSP9, DVL3, DYSF, E2F1, EBAG9, EBF3, EBI3, EDN1,
EFNB2, EGF, EGFR, EGLN2, EGR1, EHMT2, EIF2AK2, EIF2S1, EIF4E, EIF4EBP1, ELAVL1, ELF3, ELF4, ELF5, ELK1, ELP3, EN1, ENG, ENO1, ENPP1, ENTPD1, EP300, EPB41L2, EPB41L3, EPCAM,
EPHA1, EPHA2, EPHA7, EPHB2, EPHB3, EPHB4, EPHB6, EPO, ERBB2, ERBB3, ERBB4, ERRFI1, ESR1, ESR2, ETF1, ETS1, EWSR1, EZH2, F2RL1, F3, FADS2, FAN1, FANCD2, FANCL, FAS,
FASLG, FASN, FAT1, FBXW7, FCER2, FCGR2A, FCGR2B, FEN1, FEZ1, FGF19, FGF2, FGF21, FGF23, FGFR3, FGFR4, FHIT, FHL2, FKBP1B, FKBP8, FLCN, FLI1, FLNA, FLT1, FLT3, FLT4,
FMO1, FN1, FOLH1, FOS, FOSL2, FOXG1, FOXM1, FOXO1, FOXO3, FOXO4, FOXP3, FRS2, FYN, FZR1, GABPB1, GADD45A, GANAB, GAS1, GAST, GATA2, GCG, GDF15, GFI1, GH1, GHRL,
GIP, GJA1, GLB1, GLI1, GLIPR1, GLS2, GNAI1, GNAI2, GNAQ, GNG7, GP1BA, GPBAR1, GPD1L, GPR87, GPX2, GRB2, GREB1, GRHL2, GRIA2, GRK5, GRM1, GRN, GSK3B, GZMA, GZMB,
H19, H4C16, HAMP, HAS2, HAX1, HBEGF, HDAC2, HDAC3, HDAC6, HDGF, HDLBP, HES1, HGF, HGS, HIC1, HIF1A, HIF1AN, HIPK2, HIRA, HLA-B, HLA-G, HMGA2, HMGB1, HMOX1, HNF1A,
HNF1B, HNRNPA2B1, HNRNPH1, HNRNPK, HNRNPL, HOXA9, HPGD, HPSE, HRAS, HSF1, HSP90AA1, HSP90B1, HSPA1A, HSPA4, HSPA8, HSPB1, HSPB6, HSPD1, HTR3E, HTRA1, ICAM1, ICAM2, ID1, ID2, ID4,
IDH1, IDH2, IDO1, IER3, IFIH1, IFNA1, IFNA4, IFNB1, IFNG, IGF1, IGF1R, IGF2, IGF2R, IGFBP3, IGFBP5, IGFBP7, IGHG1, IGSF11, IKBKB, IKZF1, IKZF2, IL10, IL12B, IL15, IL17A,
IL18, IL1A, IL1B, IL2, IL21, IL24, IL27, IL2RA, IL31, IL33, IL4, IL6, IL7, IL7R, ILK, ING1, ING4, INHBA, INPP5K, INS, IPCEF1, IRF1, IRF3, IRF9, IRS1,
ISG15, ITGA2, ITGA2B, ITGA3, ITGA4, ITGA6, ITGA7, ITGAL, ITGAV, ITGB1, ITGB2, ITGB3, ITGB4, ITPA, JADE1, JAG1, JAK1, JAK2, JAK3, JUN, JUP, KAT2A, KAT2B, KAT8, KCMF1,
KCNA2, KCND2, KCNE4, KCNH1, KCNH2, KCNIP3, KCNJ11, KCNJ2, KCNMA1, KCNQ1, KDM1A, KDM6B, KDR, KEAP1, KIF14, KISS1, KIT, KLF2, KLF4, KLF5, KLF6, KLHDC10, KLK10, KLK3, KLLN,
KLRK1, KMT2D, KMT2E, KPNA2, KRAS, L1RE1, LAG3, LAMA1, LAMA3, LAMC2, LAMTOR5, LARP4, LARP6, LARP7, LCN2, LDHB, LEP, LGALS1, LGALS9, LGR5, LIF, LILRB1, LILRB2, LIMK2, LIMS1,
LIN28A, LIN28B, LINC00467, LIPG, LLGL1, LMNA, LPAR1, LPL, LRIG1, LRP1B, LRRC26, LRRC4, LSS, LYN, MAB21L1, MAD1L1, MAD2L1, MAFG, MAGED1, MALT1, MAP1LC3A, MAP2K1, MAP2K2, MAP2K7, MAP3K1,
MAP3K11, MAP3K14, MAP3K5, MAP3K7, MAP4K1, MAPK1, MAPK14, MAPK3, MAPK8, MAPK9, MAPKAPK5, MAPT, MARCO, MBD2, MCL1, MDC1, MDM2, ME1, MECOM, MECP2, MEN1, MEOX2, MET, MFN2, MGAT1,
MGAT3, MGAT5, MGMT, MICA, MICB, MIF, MIR100, MIR101-1, MIR10A, MIR10B, MIR122, MIR1228, MIR1246, MIR125A, MIR125B1, MIR125B2, MIR126, MIR137, MIR139, MIR144, MIR145, MIR146A, MIR153-1, MIR155, MIR15A,
MIR16-1, MIR17, MIR181A2, MIR181C, MIR182, MIR195, MIR196A1, MIR196A2, MIR200A, MIR200B, MIR200C, MIR203A, MIR205, MIR21, MIR210, MIR211, MIR212, MIR214, MIR215, MIR216A, MIR218-1, MIR221, MIR222, MIR223, MIR26A1,
MIR26B, MIR27A, MIR27B, MIR29A, MIR29C, MIR302A, MIR30D, MIR30E, MIR31, MIR328, MIR329-1, MIR330, MIR34A, MIR365A, MIR367, MIR373, MIR378A, MIR379, MIR424, MIR451A, MIR493, MIR498, MIR503, MIR506, MIR636,
MIR637, MIR7-1, MIR96, MIR99A, MIR99B, MIRLET7A1, MKNK1, MKRN3, MLXIP, MLXIPL, MMP1, MMP13, MMP14, MMP2, MMP3, MMP9, MOB1A, MPP1, MSH2, MSH6, MSLN, MSMB, MSX1, MTHFR, MTOR,
MTTP, MTUS1, MUC1, MUC20, MVP, MX1, MXD1, MYBL2, MYC, MYCBP, MYCN, MYD88, MYH10, MYH9, NAMPT, NANOG, NAT1, NBN, NCOA3, NCOA4, NCOR1, NCOR2, NDE1, NDRG1, NDRG2,
NDST1, NDUFA1, NEDD4, NES, NEU1, NEU3, NF1, NF2, NFATC1, NFATC2, NFE2L2, NFIL3, NFKB1, NFKBIA, NGF, NKIRAS2, NKRF, NKX2-1, NLK, NME1, NOC2L, NOD2, NOG, NOL3, NOS2,
NOTCH1, NOTCH2, NOTCH3, NOX1, NOX4, NPPA, NPPC, NPR2, NPY, NQO1, NQO2, NR0B1, NR1H3, NR1I2, NR2F2, NR3C1, NR3C2, NR4A1, NR4A2, NR5A1, NR5A2, NRAS, NRM, NRP2, NT5C1A,
NT5E, NTRK1, NTRK2, NUAK1, ODAM, OGG1, OLIG2, OPRL1, ORAI1, OSCP1, OSM, OTUD7A, PAK1, PAK2, PAK4, PAPPA, PARP1, PATL1, PAX5, PAX6, PAX8, PBK, PBX1, PCBP1, PCDH10,
PCK1, PCK2, PCSK1, PDCD1, PDCD4, PDGFRB, PDLIM2, PDPN, PEBP1, PER2, PER3, PHB1, PHC3, PHEX, PHF6, PHLPP1, PIAS2, PIAS3, PIK3CA, PIK3CG, PIK3R1, PIKFYVE, PIM1, PIM2, PIN1,
PINX1, PIWIL2, PIWIL4, PKMYT1, PLAAT3, PLAAT4, PLAT, PLAU, PLAUR, PLCE1, PLCG1, PLCZ1, PLD1, PLEKHG5, PLIN3, PLK1, PLK3, PLSCR1, PLXNC1, PMAIP1, PML, POMC, PON1, POPDC1, POSTN,
POU2F3, POU5F1, PPARD, PPARG, PPARGC1A, PPM1D, PPP1R12A, PPP2R2A, PPP2R2C, PPP2R5C, PPP4C, PPP5C, PPY, PRDM1, PRDM14, PRDX1, PRDX3, PRICKLE1, PRKAA1, PRKAB1, PRKCA, PRKCB, PRKCD, PRKCE, PRKD1,
PRKN, PROX1, PTCH1, PTEN, PTENP1, PTGDS, PTGER2, PTGER4, PTGES, PTGIS, PTGS1, PTGS2, PTH, PTK2, PTK2B, PTMA, PTN, PTP4A3, PTPN1, PTPN11, PTPN2, PTPN3, PTPN6, PTPRA, PTPRC,
PTPRO, PTTG1, PVR, PXN, PYY, RAB25, RAB27A, RAB5A, RAB5B, RAC1, RAD21, RAD50, RAD51, RAF1, RALA, RALB, RAN, RARA, RARB, RARRES1, RASA1, RASSF1, RASSF4, RASSF5, RB1,
RB1CC1, RBBP8, RBL2, RBM38, RBM5, RBMS3, RCHY1, RCVRN, RECK, RELA, REST, RETN, REV3L, REXO1, RFX1, RGS13, RGS2, RHD, RHEB, RHOA, RHOB, RHOBTB2, RHOC, RIC8A, RIGI,
RIPK1, RIPK3, RNASET2, RNF2, RNF41, ROCK1, ROCK2, RPA1, RPGR, RPL11, RPL29, RPL30, RPL5, RPLP0, RPS6KB1, RRAD, RRAS, RRM1, RRM2, RUNX1, RUNX1T1, RUNX3, RXRA, RXRB, RYR2,
S100A10, S100A11, S100A2, S100A4, S100A8, S100A9, S1PR1, SACK1B, SALL2, SAMHD1, SCAI, SCARB1, SCG2, SCGB1A1, SCRIB, SCTR, SDC2, SDHD, SELE, SELENBP1, SEMA3A, SENP1, SENP7, SERPINA5, SERPINB9,
SERPINE1, SERPINF1, SERPINF2, SERPING1, SERPINH1, SERTAD1, SET, SETD7, SFTPD, SGSM3, SH2D1A, SH2D4A, SH3BGRL, SHC1, SIAH1, SIAH2, SIGMAR1, SIRPA, SIRT1, SIRT2, SKI, SKP1, SKP2, SLC15A1, SLC25A5,
SLC2A1, SLC6A2, SLC6A3, SLC7A6, SLC9A1, SLIT2, SMAD3, SMAD4, SMAD7, SMARCA1, SMARCA4, SMARCA5, SMARCB1, SMURF1, SMURF2, SNAI1, SNAI2, SNCA, SNRPE, SOCS1, SOCS2, SOCS3, SOD2, SOST, SOX2,
SOX4, SP1, SP100, SP3, SPARC, SPHK1, SPINT2, SPP1, SPRR1B, SPRY2, SPTAN1, SRC, SREBF1, SSB, ST14, ST7, STAR, STARD13, STAT1, STAT3, STAT5A, STAT6, STC1, STIM1, STING1,
STK11, STK17B, STMN1, STUB1, SULF1, SUMO1, SUPV3L1, SUZ12, SYK, SYT13, TAB1, TAC1, TARBP2, TBC1D4, TBCD, TBCEL, TBK1, TBL1XR1, TBX18, TBX21, TBXA2R, TCEA1, TERF2, TERT, TET1,
TEX101, TFAP2C, TFPI, TFPI2, TGFB1, TGFB1I1, TGFB2, TGFBR2, TGM2, THBD, THBS1, THBS2, THRB, THY1, TICAM1, TIGIT, TIMELESS, TIMP1, TIMP2, TIMP3, TKTL1, TLK1, TLR1, TLR2, TLR4,
TLR6, TLR9, TLX1, TM4SF5, TMBIM6, TMPRSS6, TNF, TNFAIP3, TNFRSF10A, TNFRSF10B, TNFRSF11B, TNFRSF13C, TNFRSF4, TNFRSF6B, TNFRSF9, TNFSF10, TNFSF11, TNFSF18, TNIP2, TNRC6A, TNS4, TOB1, TOP2A, TOP3A, TP53,
TP53BP1, TP53I3, TP63, TP73, TPM1, TPMT, TPX2, TRAF3, TRAF6, TRAP1, TRIM13, TRIM65, TRIP12, TRIP6, TRPA1, TRPM7, TRPV6, TSC2, TSC22D3, TTK, TWIST1, TXN, TXNIP, TYMP, TYMS,
UBE2C, UBE2V2, UCA1, UGT1A1, UHRF2, ULBP2, UNC5A, USF2, USP2, USP25, UTS2R, UXT, VCAM1, VCP, VDR, VEGFA, VENTX, VHL, VIM, VIP, VKORC1, VMP1, VWA5A, VWCE, WAS,
WBP1, WNT3A, WNT9A, WRN, WT1, WWOX, XBP1, XIAP, XRCC2, XRCC4, YAP1, YBX1, YWHAZ, ZBP1, ZBTB10, ZBTB17, ZBTB3, ZBTB7A, ZEB1, ZFHX3, ZFP36, ZMYND11, ZNF331, ZNF668
